Organism: Homo sapiens
Source: Harmonizome dataset DISEASES Text-mining Gene-Disease Association Evidence Scores
Set type: disease
Association: gene-disease associations from automated text-mining of biomedical literature
Measurement: association by text-mining

Genes (1605):
SDHB, AFP, SDHD, NANOG, SDHC, ENO2, GAST, SST, SYP, SHH, PRL, SOX2, CHGA, KLF4, PTCH1, MEN1, SMARCB1, CD99, ALPG, EWSR1, ALPP, SDHAF2, PGLS, ALPL, PPP1R12A,
TP53, FUT4, NLRP7, POU5F1, GLI1, TMEM127, SDHA, NES, SMO, FGF4, GFAP, CSH2, RET, CSH1, PPY, POMC, SUFU, ASCL1, POU5F1B, MYCN, FLI1, NF1, SALL4, TRH, CALCA,
VIP, OTX2, KHDC3L, NCAM1, CDKN1C, B3GAT1, DMRT1, KCTD11, GATA4, SOX17, INHA, UTF1, BMP4, KRT7, IGF2, PROM1, FN1, GLI2, TG, ATOH1, NR6A1, ZFP42, KRT20, NOTCH1, SMUG1,
INS, AVP, IGF1, SSTR2, MNX1, CD34, DND1, CCND2, CLDN6, GCG, CTNNB1, FGF1, RBP2, CRIPTO, TSPY1, HOXD4, RARS1, NGF, GDF3, DNMT3B, FGF2, HRAS, MYC, TSPY3, TSPY10,
DPPA4, PDGFRA, CDH1, WT1, EGFR, MAP2, MYOD1, PCNA, PNMA2, PTCH2, PTPRC, DNMT3L, CTSC, FOS, CCND1, NR0B1, PSG9, MYOG, DPPA3, NID1, GPC3, HOXB1, STRA8, CRABP2, GHRH,
MTOR, AKT1, BMP2, ERBB2, CDKN1A, ATP12A, ATP4A, APRT, SRY, GRP, HIC1, MDK, CALB2, NFIA, MSI1, CDKN2A, PHC1, NDN, PTEN, NGFR, LGALS1, MDM2, DES, LGALS7, KIT,
NANOS2, HOXA1, RARB, SMARCA4, CDX2, TGFB1, GATA6, TERT, CASP3, CRABP1, ZIC1, H3-3B, H3-3A, MB, EMB, NTRK3, NEUROD1, SOX1, NANOS3, NOTCH2, NOTCH2NLA, H3-7, RARG, CENPV, PTH,
HOXA5, TFAP2C, JUN, SSTR5, TIMM8B, PODXL, MGMT, NEUROD2, HOXB5, TH, THY1, DPPA5, SNED1, AIP, NTS, HDAC9, SDHAF1, PAX6, PLG, NKX2-1, DRD2, SAGE1, KRT18, GLB1, NFIB,
CASP8, FANCL, AXIN1, RBFOX3, WNT3A, STAT3, PTHLH, MLANA, CYP26A1, ESR1, INSM1, EPAS1, CD9, CCK, RASSF1, GARIN1A, GNRH1, MAGEA4, CGB3, CGB8, MIB1, KLF10, CD44, IGF1R, RB1,
BIRC5, ERBB4, PAX3, SOX9, HNF4A, GPER1, BMI1, SAG, CDKN1B, TEAD4, LONP1, REST, SLC43A1, KLK8, KRT8, SP1, ACVR2A, GJA1, KITLG, TGFB2, HLA-B, GDNF, SSTR1, HES3, SFRP1,
MECOM, ATF7IP, ERBB3, ISL1, GRIN2B, FSTL5, KRAS, NFIC, NFIX, LATS1, SRC, EGLN1, DAZL, HLA-A, DDX3X, VCL, NR5A2, BSG, ACVR1B, ALPI, CDH2, PHLDA2, DPYSL5, CD68, PAX8,
BAX, KDM6B, CDKN2D, NKAPD1, WNT2B, NUMBL, NBPF12, PAX2, MKI67, CDK6, PATZ1, MAX, LEFTY2, GLI3, ELAVL2, HBA2, BCL2L1, FST, CTNNA2, EEF1A1P6, MORN1, SURF2, ELOA2, NDUFC1, NODAL,
FRAT2, NIFK, PARP1, PIDD1, DDX4, CDK4, CRH, PPM1D, SOX3, B2M, VEGFA, HOXB3, DICER1, NEUROG1, ETV4, SSR2, IRS1, BAK1, OTX1, NLRP2, NEFM, ADGRF3, PRPF39, IDH1, ARHGAP36,
HPDL, CWC27, BARHL1, MGAT5, HMGA1, NOCT, GRIK4, HDAC1, SSTR4, NR5A1, RPH3AL, TF, CREB1, SSTR3, CCNB1, H2AC20, H2AC18, H2AC19, GRIN3B, MXI1, TOP1, TCF4, CNTN5, MYCL, PGK1,
FAXDC2, CBX5, PRDM14, NOG, WNT1, KCTD21, GLYCTK, PTN, MYF5, KDM6A, POU3F2, PDPN, KRT5, ZZEF1, TFPI2, FOXA2, EEF1A1, NR2F1, PRDM13, INA, RXRA, HBA1, CNMD, GDF7, EN1,
DDC, MCAM, DMBT1, FGFR1, MMP2, IL2, KMT2B, FASLG, PHF19, ID2, NKX2-2, TNFSF10, NME6, PTER, FOXM1, ESRRB, SPRY4, HLA-G, NRIP1, CCT6A, MET, YY1, RBPJ, ZMYM3, ESR2,
SOX4, PINX1, ZNF597, SNRPN, ACHE, ACTG1, GSTA3, ACTB, TFAP2A, GSTA2, EPB41L4A, ALB, GSTA4, DNTT, DPPA2, IRF1, HOXB2, SMAD4, SAP18, SLC5A7, GSTA1, NEO1, THAP11, B4GALT6, CD302,
PCGF1, PRMT5, BDP1, NRAS, HOXB6, SRP72, CALM1, ACTL6B, KIF1B, CEND1, STARD7, PDGFB, DCX, TNC, AR, F8, PGM1, ID3, ZC2HC1B, SURF4, CDKN2C, PYROXD1, GFRA1, ZNF503, HOXA7,
CGB7, IDH2, VIM, FGFR2, CGB5, CYS1, CREBZF, ELF5, ZNF367, ZG16, EOMES, ERAS, IRF2, ABCG2, SMARCC1, SOX10, LDHA, GAGE12I, CALM3, CALM2, MMP9, PLEKHH1, RNF130, CBX3, STK17A,
RNF112, NAP1L1, SSR1, TESK1, PAX7, DLK1, NTF3, RBM26, RNASEH2A, GRB7, ENO1, RARA, KMT5C, TICAM2, ACP3, OR4C12, NCOA3, MAGEA3, S100P, SCMH1, SLAMF6, RPS20, GCC2, FZD1, MAPT,
FGF8, MCRIP2, NPS, CHGB, ARID3A, PIWIL4, MAP1B, CRX, HGFAC, ZNF699, PSG1, RABGGTB, MEOX1, MCM7, HLA-E, LCK, CDK2, ITGA2, NF2, TONSL, DDX24, ACVR1, CCAR1, ELAVL3, RPS6KB1,
NRM, TAMALIN, NEDD1, EZH2, SRRM4, AGO2, EGLN3, PRTG, HOXC5, EPS8L2, RXRB, MED7, FZD8, ALG9, JUND, ACTL6A, PIWIL1, MAD2L1P1, C9orf78, RNF7, TMEM108, LGALS4, RBP1, KMT5B, MIR183,
TGIF2, FLT1, FOXA1, SPATA12, CTCF, EDF1, HLA-C, NRBP2, KCTD6, DNMT1, WNT6, SMARCC2, SLITRK3, HSD3B1, HES1, RASIP1, DSP, FZD2, MEIS1, HRH2, SMAD2, PSMD8, AURKB, HSPE1, DHH,
AURKA, IGFBP6, KRT19, BRD4, CHAT, RAB36, STRA6, TCF3, SUZ12, OLIG2, CTSA, IGHV3-30, PRKAR1A, VHL, REN, DNMT3A, GPC4, SCGB3A1, GRM4, PAGR1, NAP1L5, PYY, ASCL2, MAD2L1, CCND3,
AP2B1, NME1, ERV3-1, MAP4, TIMP3, MSX1, FGFR3, DAXX, JUP, ENTPD6, COXFA4L2, CLDN24, IL13RA2, STAT2, RSPH14, BCOR, GSTP1, DAPK1, SERPINB6, WNT11, TSKS, ELP2, TAF1A, SAMD3, GBX2,
IGFBP3, GH1, LCOR, GNAS, PTPRA, NBPF15, BCL2, TAC1, AP2A1, CD4, LIFR, SCTR, GAGE1, TAF1C, HOXA3, TTC12, GSK3B, PTTG1, UACA, ZNF354A, PIK3CA, EGR1, DDIT4L, APC2, APAF1,
SCG2, TEAD1, ADCYAP1, PRKN, ZNF638, FGFR4, IHH, FZD6, MELK, DAZ3, MTF2, MAGEA1, SCG5, FOXD3, ZFP57, NBPF9, OXA1L, ID1, ODC1, CFLAR, FTL, ABO, FOXG1, TTR, NPY,
POFUT2, ANKRD12, ZIC4, VEZF1, ZNF135, MEF2C, TEK, WNT8A, FAM131B, DDX1, HIF1A, TFRC, KLF2, RNF4, HOXB4, OVCA2, LRP6, IFNA1, CDC42, PTPN11, FGF9, PNMT, TSC2, ZNF195, ST8SIA4,
UTY, MMP12, TCL1A, HPRT1, MAGEC1, GRIN3A, ATRX, MEG3, NHLH1, MUC2, RAC1, LGI1, LAMA1, FH, SYCP1, PYGM, FZD7, MNT, TYRO3, TBP, FSCN1, FABP3, WIF1, TNFRSF8, DPYSL3,
SEM1, FGF5, HOXC4, SOX15, YAP1, CLEC10A, ABCB1, SKP1, ZBTB16, PTPN23, TEKT1, MLH1, AKNA, HIF3A, ELOA3P, PDGFA, MCM9, FOXN3, ETV6, NME2, AZU1, GRIA1, DIS3L, CSF1, RTL9,
GRN, CSF2, LALBA, PAEP, CDK2AP2, LGALS3, NMB, UBE2J1, HAUS3, DNAJC10, GRPR, FTH1, CREG1, FGF19, ZP3, NECTIN3, SALL2, SLITRK2, SMARCA2, PHLDA3, MED14, CLSTN3, DPH1, FOXL2, BAG1,
PDYN, POU2AF1, TNF, PGF, PIWIL2, SHC1, KDM1A, SPINT2, GPI, ZHX1, ITGA6, HSD17B1, ELF3, PTPN12, NMBR, FOXF1, PKM, RAC3, JDP2, GH2, PLEKHG3, TUBG2, MUC6, GPS2, ATP2B3,
ZNF157, TGFBR2, PTPRD, NFATC2IP, SCRT1, F3, ALPK3, TIMP2, SEBOX, KDM7A, LIG3, GRIK1, MUC5B, GAPDH, FBXO44, PRSS50, DNAH8, FBXO15, HMGA2, WDR20, THBS4, MBP, GAL, LHCGR, TAF7,
NR2F6, NFYA, LNPEP, FADD, ZNF215, MAZ, CT45A1, CASP9, ZSCAN4, DKK1, PCGF2, PLAGL1, CD164, ARFGAP2, CADPS, FBXW10, HECW1, LINC00207, JKAMP, CLPTM1L, PGR, ZKSCAN7, NR2F2, JAG2, PRC1,
MGAT1, GAS7, SLITRK4, ZIC2, RHD, HDAC2, GMNN, MSH2, CALB1, BUB1, AHR, SYN1, GFI1B, SLITRK5, SERPINH1, HSP90AA1, TFCP2L1, PSG6, NEURL1, IGFBP2, TIE1, HSF2, GRM1, EPHB1, TNFRSF10D,
PAX4, RASGRF1, ZIC5, ATOH7, F2R, AKTIP, THRA, GP2, HAND1, MC1R, HES5, TTF1, ANXA5, TRHR, ADCY2, DCN, SMARCD2, KRT14, SPANXA1, SPANXA2, PBX2, BTRC, ZIC3, SLC17A5, UBC,
FZD10, NEUROD4, CETN3, CYP26B1, PPP2R1B, CD177, PELO, BRCA2, PIGH, MXD4, LAMP1, ATM, BCR, PIH1D2, PLAT, RAG2, KDR, CCT8, RPS27A, SOX11, TP73, THBD, ADAM23, H3-5, BDNF,
RAD51, YBX3, PDGFRB, DAAM1, CGRRF1, TAF8, RNF20, PBX3, BCL2L11, SFRP2, ARID1A, PAX5, SIM1, DAB2, TSPYL1, SLC67A1, CTNNA3, LDHC, MYB, MSH6, SNTG1, INHBE, AMPH, USP44, CUL3,
ASPM, ETS2, NUTM1, DOCK6, CDX1, CSF1R, NECTIN2, CD226, TSHR, GAGE12G, DDX3Y, LRRC4C, GAGE12F, SLC22A3, FANCD2, RAB39B, CTAG1A, CD276, CTAG1B, UPK3A, PAGE5, ELP1, PAPSS1, STK24, ENPP2,
HERC5, NXF2B, NXF2, RASGEF1A, PSG2, MAGEA8, PFKP, SYNPO2, GPX7, TRO, C11orf58, RNF26, SLC26A4, EVX2, TROAP, NLRP5, ADGRV1, PROK1, STK26, EPB41L3, GPC1, SP3, LIF, NAPSA, PTPRS,
TMEM245, RRAS, PPP1CC, RNH1, TIA1, HSD17B6, PIK3IP1, KDM5A, ARHGEF4, WASF2, FUT9, KPNA2, PTPN22, ARHGEF3, HSD17B1P1, CAPZA1, TNFSF8, CLIC1, FRRS1L, PKNOX1, BTG4, HOXD12, PPM1A, RNF139, CDH11,
MRGPRD, SRGAP2, DIXDC1, RBBP7, EIF3C, COX7A1, ZNF91, MAS1, PSG5, AVPR2, GALP, SLK, DNAAF1, RHCE, NUMA1, CLEC2A, SGCE, BCL2L10, CDC27, GPC6, SRA1, MGAT4A, PADI4, MAGEB2, RPL34,
GZMB, FKBP9, FKBP7, KIF7, TDRD1, HAS1, FKBP3, PCTP, STX3, WNT8B, CCNA2, EMP3, RHAG, LIPE, FKBP6, LAMB1, KISS1, KDELR1, IFNLR1, SRD5A2, GRIK2, UBIAD1, EBAG9, POLK, ARHGEF9,
TLE4, MMP16, ABCB9, SRGAP3, PTPRJ, HSD17B4, DEFB104B, BRCA1, MCFD2, FZD5, REM1, ZFHX4, SSBP3, MYBBP1A, GTF3A, PPP1CA, NSG2, PPP2R2A, CSHL1, ST3GAL6, PTPN13, WDR77, HOXA4, NR2C1, UQCRB,
DUSP7, DPYSL4, ANOS1, CLEC3B, PDP1, ITPKA, CYP26C1, TBX5, MEFV, P2RX2, NSUN5, MAPK4, FKBP2, NR1D2, ADAM11, IGFBP1, WNT9B, NR2C2, SOX14, OR10A4, EHD2, SDC3, DRD1, CAPN1, MMP23B,
TRIM32, PLAU, RASA1, LUZP4, NASP, DVL3, POLR3G, AHRR, RPS13, MALL, PZP, MLLT11, DUOXA1, FUT1, GPR87, POU4F2, APEH, CLEC1B, SYN2, PDS5B, SNORA29, GPC5, GANC, SESN1, FUCA1,
FGF16, TSN, DDX17, KLK7, PRIMA1, CDH6, GTF2B, USP1, ADAM28, HNRNPU, CER1, GRIN2C, ZNF202, STX4, TWIST2, FKBP10, CALD1, BANK1, CCNA1, TLE3, CCT3, RGS1, PIGC, NFKB2, FES,
SHMT1, SRPX2, QRSL1, FOXJ1, PAK4, IGFALS, CCDC6, ISX, TRDN, CNTF, RAN, DTL, ZNF296, SERPINB8, H4C3, H4C2, H4C1, H4C6, H4C5, H4C4, H4C12, H4C11, H4C9, H4C8, H4C15,
H4C14, H4C13, H4C16, INSL3, HNF1B, GNG8, ITPKB, CAND1, JUNB, GJD2, CCT5, CHKA, DAD1, SYN3, NMS, KDM3A, SNAI2, ZNF436, PARG, PEG3, MCL1, TJP3, BTG2, JADE1, CTNNA1,
YBX2, HSPH1, HORMAD1, MT1M, ART3, BLCAP, SOHLH2, GAS1, HOXD1, UBE2B, H1-10, PALLD, PITX2, SOX21, PDLIM4, EMX2, BMP7, TJP2, PEBP4, WWP2, CLEC3A, H1-0, TAL2, TBX6, NOP2,
CLEC2B, STK17B, SERPINA7, PLCZ1, C8G, TBX3, YARS2, BNIP2, MSC, NCAN, PI3, SFN, RAET1E, SHF, SRGN, MARCKSL1, FYN, UVRAG, RUNX1, PBX1, ELP3, IPO7, MT1H, PPP1R10, PAPPA,
NME4, DNM3, RALB, EYA2, ST14, CDC34, CR1, SART3, TSPYL2, MFRP, CLDN7, DYNC1I2, CCT4, NR3C1, POLL, GIPC1, NACC1, LPO, ITIH4, PPP1CB, RAD17, EFNB1, RIN1, CYP27A1, CSGALNACT1,
DDX47, KISS1R, WIPF2, COL10A1, GAS2, H2AC8, H2AC4, HOXA2, HSF4, RPL3, LARGE1, FANCB, RAB25, CLEC11A, FRMD6, RRM2, MAP1A, FRAT1, MAGED1, RFC2, CPT1A, HELLS, PEG10, LACTB, NKX2-5,
CBX7, IFNGR2, HOXB9, RPS15, LRP2, YWHAB, ANXA4, RALA, ESD, RACGAP1, HNF1A, PDE11A, SETDB1, BRD2, WAC, FICD, LMNA, USF2, CASP10, ASH2L, CACNA1F, IGFBP7, MEIS2, LECT2, FZD4,
FKBP5, GCNT1, ZNF185, TET1, LARS1, RXRG, LEMD3, SFRP4, CA9, GPRC5A, SLC3A2, EEF1A2, PRKACA, ADGRA3, TFDP3, PXT1, PA2G4, RHO, TNFRSF25, SLC32A1, NEUROG3, TRIM28, PVALB, NDUFA9, EREG,
FGF17, FURIN, DRAM1, TPD52, NDUFA5, WNT2, SERPINB1, H1-5, TNFRSF10A, OCM2, ROM1, KHSRP, AURKAIP1, KMO, NONO, DHDH, OCLN, APP, ANG, ANGPT2, LRBA, HMGB3, ACOT7, ZNF85, SNRNP200,
ENPEP, PRG1, CUL4B, EED, ZFYVE1, TGFB3, GSTM2, IL6R, PML, ANGPT1, SH3BP5, GJA4, SH2B3, APH1A, NEFL, FGF7, ADAM12, RNASE1, OPRM1, HIVEP3, H1-1, WNT10A, CCL25, TMEM51, ZFY,
B3GAT2, PREP, PPP4C, CDC123, LRPAP1, PARVA, ANXA2, DDX19B, ELOVL6, CEACAM1, PAK1, YARS1, IMMT, MEF2D, MLC1, ELOA, GLYR1, PROP1, NME7, CEBPB, ARSA, INHBC, HLA-DPB2, PES1, CGGBP1,
MESD, CCL15, MUC4, DEFB105B, PTF1A, PCDH7, MESP1, TBX18, P4HA2, NEK2, ERCC3, RPE65, PITX1, CXCL14, SUPT20H, PRSS21, TBX1, MPO, IFNA21, MESP2, IRX1, HELT, HDAC3, IFNA17, ESRP1,
INHBB, MUC3A, EIF2B1, GATA2, CXCL11, NOBOX, SSX2B, XPA, GNAZ, CUL1, EPB41, S100A6, GRIN2A, GABRB3, CHEK2, MSLN, LEFTY1, DNER, STEAP3, GCM1, GCH1, IRX3, ABCB6, MIR146A, INPP4B,
PURA, DLX6, SERPINA6, NRL, ELSPBP1, COL4A5, USP4, PTGES, CAPRIN2, CETN2, ECEL1, PIAS2, SPRY2, DAZ1, CREM, TDG, OCM, KIAA1549, TNNT2, C1QBP, MYL12B, TERF1, SHOX2, PMS2, AMACR,
SMS, HAVCR1, PTPRB, APPBP2, HMMR, BCAM, BHLHE23, SLURP1, CHFR, ING1, SYCP3, GNRH2, CD38, FREM3, GGN, ZMIZ1, THBS1, RWDD3, XAF1, TOP2B, ID4, LYZ, PLK3, MT1X, IER3,
RGN, GRIN1, SRPRA, FRY, BMPR1A, LAP3, SLITRK6, RB1CC1, ZP2, OGN, RBBP9, FGF6, LYAR, ACVR2B, BRAF, FDXR, CORIN, KLF11, GLUL, HCN1, ERAP1, TUBG1, SPINK1, PSMD10, FOXQ1,
MTA1, ARHGAP20, ETS1, RCVRN, BACC1, DAZ2, MXD3, SGCA, SMAD6, GRIN2D, F13B, LEP, RPL30, LIN9, CERT1, SIN3A, PALS1, HPN, EPCAM, CYFIP1, UBE2G1, HPGD, KAT2B, ZNF521, CDH16,
UBE2L3, TTK, STC1, DDX42, ESRRG

Gene set: germ cell cancer
A cell type cancer that has_material_basis_in abnormally proliferating cells derived_from germ cells. (Human Disease Ontology, DOID_2994)
